Organism: Homo sapiens
Source: Harmonizome dataset HuGE Navigator Gene-Phenotype Associations
Set type: phenotype
Association: gene-phenotype associations by automated GWAS curation
Measurement: genetic association by text-mining

Genes (22):
MTHFR, AGT, F5, MTHFD1, HLA-DRB5, IL1RN, HLA-A, CTLA4, NOS3, RFC1, EPHX1, FGB, HLA-DRB4, BHMT, HLA-DRB1, HLA-B, HLA-DRB3, SERPINE1, F2, THBD, MTRR, HLA-DQB1

Gene set: Abruptio Placentae
A placenta disease that is characterized by separation of the placental lining from the uterus of the mother. (Human Disease Ontology, DOID_9667)
